microRNA set: GO0047496 vesicle transport along microtubule
Species: Homo sapiens
Database: miEAA, miRWalk GO mature

microRNAs (27):
hsa-let-7b-5p, hsa-miR-335-5p, hsa-miR-375-3p, hsa-miR-186-5p, hsa-miR-101-3p, hsa-miR-215-5p, hsa-miR-497-5p, hsa-miR-324-5p, hsa-miR-106b-5p, hsa-miR-18a-5p, hsa-miR-17-5p, hsa-miR-30c-5p, hsa-miR-877-3p, hsa-miR-103a-3p, hsa-miR-424-5p, hsa-miR-30a-5p, hsa-miR-7-5p, hsa-miR-34a-5p, hsa-miR-181a-5p, hsa-miR-93-3p, hsa-miR-100-5p, hsa-miR-26b-5p, hsa-miR-16-5p, hsa-miR-192-5p, hsa-miR-1-3p,
hsa-miR-421, hsa-miR-128-3p
